semi-fertile
Drosophila melanogaster, FlyBase phenotype annotations (phenotypic class, or the anatomical structure affected)

A phenotype that is a reduction in the ability to produce fertilized eggs as a result of mating, but only to > 50% of wild-type.

Identifier: FBcv:0000375
Parent terms: is a fertile; is a phenotype
Child terms with annotated genes: male semi-fertile (54); female semi-fertile (78)
Aspect: phenotypic class

Genes whose perturbation gives this phenotype (43):
- ap (apterous): ap<56f> (female) PMID:12864915
- btsz (bitesize): btsz<unspecified> (recessive) PMID:14581614
- ct (cut): ct<71g> PMID:17248634
- DNaseII (Deoxyribonuclease II): DNaseII<lo> PMID:12381665
- E2f2 (E2F transcription factor 2): E2f2<76Q1> PMID:11511545
- fd59A (forkhead domain 59A): fd59A<1> PMID:24512689; fd59A<2> PMID:24512689
- form3 (formin 3): form3<1> PMID:35563844
- frtz (fritz): frtz<7> PMID:15654087
- fru (fruitless): fru<GAL4.P1.D> (male) PMID:15935765; fru<3> PMID:16753560; fru<ΔC> PMID:16753560
- fw (furrowed): fw<51h>
- His3: His3<HisTA.H3K27A> PMID:25669886
- ifm(2)RU536 (indirect flight muscle (2) RU536): ifm(2)RU536<RU536> (recessive)
- Incenp (Inner centromere protein): Incenp<EP2340> PMID:16507586
- lacquered (lacquered): lacquered<13>
- lf (little fly): lf<6>
- lncRNA:Hsromega (Heat shock RNA omega): lncRNA:Hsrω<EP3037> PMID:19667761; lncRNA:Hsrω<EP93D> PMID:19667761
- Mettl3 (Methyltransferase like 3): Mettl3<c1> PMID:21873203; Mettl3<c2> PMID:21873203
- Mt2 (Methyltransferase 2): Mt2<Δ5.4> (female) PMID:29444437
- Ndg (Nidogen): Ndg<Δ0.4> (female, progressive) PMID:30567930; Ndg<Δ1.4> (female, progressive) PMID:30567930
- ort (ora transientless): ort<2> PMID:12196539
- patulous (patulous): patulous<1>
- pcm (pacman): pcm<5> PMID:18652574; pcm<3> PMID:18652574
- per (period): per<01> (conditional) PMID:11854509; per<04> PMID:11854509
- pum (pumilio): pum<bem> PMID:8592271
- Pvf1 (PDGF- and VEGF-related factor 1): Pvf1<EP1624> PMID:15602694
- RD(1) (Recovery disrupter of 1): RD(1)<1>
- rea (rearranged tergites): rea<1>
- rets (retiarius): rets<1>
- rg (rugose): rg<P>
- S6kII (Ribosomal protein S6 kinase II): S6kII<D1> PMID:16763554
- sby (small body): sby<1>
- sdx (spreadex): sdx<1>
- SH3PX1 (SH3 and PX domain containing 1): SH3PX1<10A> PMID:26567222; SH3PX1<C1> PMID:26567222
- sts (streaked sterni): sts<1>
- su(b) (suppressor of black): su(b)<1>
- sw (short wing): sw<1> PMID:12454067
- Sxl (Sex lethal): Sxl<Mf1> (female) PMID:10588726
- tim (timeless): tim<01> (conditional) PMID:11854509; tim<03> PMID:11854509
- Timp (Tissue inhibitor of metalloproteases): Timp<28> (cold sensitive) PMID:10961449
- Trl (Trithorax-like): Trl<13C> PMID:11713290
- unexpanded-irregular (unexpanded irregular): unexpanded-irregular<1>
- Upf2 (Upf2): Upf2<25G> PMID:17196039
- wg (wingless): wg<Gla-1>

Further genes annotated to more specific terms (127):
Acf Act88F alo anne asRNA:TS15 Atf3 ball blot bre brk bsc bur Cad99C Cby Cep97 CG10137 Clk clm Cortactin costakink crm CTCF Cyp40 der dod
dor drd dsh dsx en exi fla Fmr1 fuss GluProRS Haspin HP1b Hsp83 hzg Ilp1 kipf kno knon Lasp lig lncRNA:CR43306 lncRNA:CR43356 lncRNA:CR43414 lncRNA:CR43484 lncRNA:CR43802
lncRNA:CR43848 lncRNA:CR43852 lncRNA:CR43862 lncRNA:CR45362 lncRNA:CR45670 lncRNA:CR45727 lncRNA:TS17 lncRNA:TS18 lncRNA:TS26 lncRNA:TS27 Lrrk mama mei-P26 Met mir-316 ml ms(2)2 mt:CoII mud mus102 mwi narya nclb neb nrs
Nsun2 nw obl OdsH okr ord otu p53 Pal1 Panx PAPLA1 pe Pearl Pex10 Polr2A porin Pos PRY Rab11 Rbp4 Rcd-1r retn RpS3 rt sbr
SCCRO3 Scotched-eye Sdc shl Sirt6 sn Snoo Sod1 split-thorax srb Su(Ste):CR41533 Su(var) sub TBPH Tdrd3 thb thv Top3beta ttm50 tu(2)91k twg vih vilya wam wtw
ww y
